MAPK13
Homo sapiens, Harmonizome dataset KEA Substrates of Kinases

mitogen-activated protein kinase 13. This gene encodes a member of the mitogen-activated protein (MAP) kinase family. MAP kinases act as an integration point for multiple biochemical signals, and are involved in a wide variety of cellular processes such as proliferation, differentiation, transcription regulation and development. The encoded protein is a p38 MAP kinase and is activated by proinflammatory cytokines and cellular stress. Substrates of the encoded protein include the transcription factor ATF2 and the microtubule dynamics regulator stathmin. Alternatively spliced transcript variants have been observed for this gene. [provided by RefSeq, Jul 2012] (NCBI Entrez Gene Database, 5603)

Link: http://www.ncbi.nlm.nih.gov/gene/5603
Set type: kinase
Association: substrate-kinase associations from low-throughput or high-throughput phosphoproteomics data
Measurement: association by data aggregation

Genes (16):
CACNA1E MAP2K6 PRKD1 PPP6R2 CAMK2G MAPT ZBTB21 BRWD1 MAPKAPK3 STMN1 MARCKS CCND3 UTP20 SFSWAP EEF2K U2SURP
